CTD-2636A23.2
Homo sapiens, miEAA, NPInter mature

microRNAs (32):
hsa-miR-129-5p hsa-miR-135b-5p hsa-miR-141-3p hsa-miR-149-3p hsa-miR-154-3p hsa-miR-181b-3p hsa-miR-186-3p hsa-miR-18b-5p hsa-miR-193b-3p hsa-miR-200a-5p hsa-miR-200b-5p hsa-miR-200c-3p hsa-miR-3064-3p hsa-miR-31-5p hsa-miR-3129-5p hsa-miR-326 hsa-miR-330-3p hsa-miR-372-3p hsa-miR-374c-5p hsa-miR-379-3p hsa-miR-4262 hsa-miR-429 hsa-miR-450a-1-3p hsa-miR-485-3p hsa-miR-487a-3p
hsa-miR-539-3p hsa-miR-543 hsa-miR-5688 hsa-miR-613 hsa-miR-6504-3p hsa-miR-655-3p hsa-miR-760
